Organism: Homo sapiens
Source: Probes & Drugs

Targets (4):
- CYP1A2 (cytochrome P450 family 1 subfamily A member 2): biochemical pActivity 4.85
- CYP2C19 (cytochrome P450 family 2 subfamily C member 19): biochemical pActivity 5.0
- CYP2C9 (cytochrome P450 family 2 subfamily C member 9): biochemical pActivity 5.4
- NPSR1 (neuropeptide S receptor 1): biochemical pActivity 4.9

Compound: PD232354
